Compound: PD137271
Species: Homo sapiens
Database: Probes & Drugs

Targets (4):
- EGFR (epidermal growth factor receptor): covalent; biochemical pActivity 7.22; cellular pActivity 7.43
- ERBB2 (erb-b2 receptor tyrosine kinase 2): covalent; biochemical pActivity 8.0; cellular pActivity 8.0
- ERBB4 (erb-b2 receptor tyrosine kinase 4): covalent; biochemical pActivity 8.4; cellular pActivity 8.4
- JAK3 (Janus kinase 3): cellular pActivity 5.19
